GO term: zf-TRAF domain binding
Species: Gallus gallus
Database: Gene Ontology annotations
Description: Binding to a TRAF-type zinc finger domain of a protein.
Identifier: GO:0044198
Synonyms: TRAF-type zinc finger domain binding; zinc finger TRAF-type domain binding; zinc-finger-TRAF domain binding
Parent terms: is a protein domain specific binding
Aspect: molecular function
Evidence codes: IEA electronic annotation

Genes annotated directly (1):
- TRAF3IP3 (TRAF3 interacting protein 3): enables, IEA
